# interleukin-22 binding

Organism: Bos taurus
Source: Gene Ontology annotations
Aspect: molecular function
Evidence codes: IEA electronic annotation

Binding to interleukin-22.

Genes annotated directly (1):
- IL22RA2 (interleukin 22 receptor subunit alpha 2): enables, IEA

Identifier: GO:0042017
Synonyms: IL-22 binding
Parent terms: is a cytokine binding
